trmu
Homo sapiens, Harmonizome dataset GeneRIF Biological Term Annotations

tRNA 5-methylaminomethyl-2-thiouridylate methyltransferase. This nuclear gene encodes a mitochondrial tRNA-modifying enzyme. The encoded protein catalyzes the 2-thiolation of uridine on the wobble positions of tRNA(Lys), tRNA(Glu), and tRNA(Gln), resulting in the formation of 5-taurinomethyl-2-thiouridine moieties. Mutations in this gene may cause transient infantile liver failure. Polymorphisms in this gene may also influence the severity of deafness caused by mitochondrial 12S ribosomal RNA mutations. Alternative splicing results in multiple transcript variants. [provided by RefSeq, Sep 2013] (NCBI Entrez Gene Database, 55687)

Set type: biological term
Association: gene-biological term associations from literature-supported statements describing functions of genes
Measurement: association by literature curation

Genes (2):
TRMU, MTO1
